cAMP catabolic process
Saccharomyces cerevisiae S288C, Gene Ontology annotations

The chemical reactions and pathways resulting in the breakdown of the nucleotide cAMP (cyclic AMP, adenosine 3',5'-cyclophosphate).

Identifier: GO:0006198
Synonyms: 3',5' cAMP catabolic process; 3',5' cAMP catabolism; 3',5'-cAMP catabolic process; 3',5'-cAMP catabolism; adenosine 3',5'-cyclophosphate catabolic process; adenosine 3',5'-cyclophosphate catabolism
Parent terms: is a purine ribonucleotide catabolic process; is a cyclic nucleotide catabolic process; is a cAMP metabolic process
Aspect: biological process
Evidence codes: IEA electronic annotation

Genes annotated directly (1):
- PDE1 (3',5'-cyclic-nucleotide phosphodiesterase PDE1): involved in, IEA
